# medium-chain fatty acid omega-1 hydroxylase activity

Organism: Mus musculus
Source: Gene Ontology annotations
Aspect: molecular function
Evidence codes: IDA direct assay; IEA electronic annotation; ISO sequence orthology

Catalysis of the reaction: an (omega-1)-ethyl medium-chain fatty acid + O2 + reduced [NADPH-hemoprotein reductase] = an (omega-1)-hydroxy-medium-chain fatty acid + H+ + H2O + oxidized [NADPH-hemoprotein reductase. A medium-chain fatty acid has an aliphatic tail containing 6 to 12 carbons.

Genes annotated directly (1):
- Cyp4b1 (cytochrome P450, family 4, subfamily b, polypeptide 1): enables, IDA PMID:7639529; ISO; IEA

Identifier: GO:0120503
Parent terms: is a fatty acid omega-1 hydroxylase activity
